Organism: Homo sapiens
Source: DGIdb

Targets (12):
- APAF1 (apoptotic peptidase activating factor 1): DTC
- ATXN2 (ataxin 2): DTC
- EHMT2 (euchromatic histone lysine methyltransferase 2): DTC
- FEN1 (flap structure-specific endonuclease 1): DTC
- GLP1R (glucagon like peptide 1 receptor): DTC
- KDM4A (lysine demethylase 4A): DTC
- POLB (DNA polymerase beta): DTC
- POLH (DNA polymerase eta): DTC
- RACGAP1 (Rac GTPase activating protein 1): DTC
- SMAD3 (SMAD family member 3): DTC
- SUMO1 (small ubiquitin like modifier 1): DTC
- UBE2N (ubiquitin conjugating enzyme E2 N): DTC

Compound: TCMDC-139459
